Miller-Dieker lissencephaly syndrome
Xenopus tropicalis, Alliance of Genome Resources disease annotations

A syndrome characterized by classical lissencephaly and distinct facial features and has material basis in submicroscopic deletions of 17p13.3, including the LIS1 gene.

Identifier: DOID:0060469
Synonyms: chromosome 17p13.3 deletion syndrome; MDCR; MDLS; MDS; MDS chromosome 17p13.3 deletion syndrome; Miller-Dieker lissencephaly
Parent terms: is a lissencephaly; is a autosomal dominant disease; is a chromosomal deletion syndrome
Evidence codes: IEA electronic annotation

Associated genes (5):
- dph1 (diphthamide biosynthesis 1): implicated via orthology, IEA based on Dph1 (Mmu)
- hic1 (hypermethylated in cancer 1): implicated via orthology, IEA based on Hic1 (Mmu)
- mnt (MAX network transcriptional repressor): implicated via orthology, IEA based on Mnt (Mmu)
- pafah1b1 (platelet activating factor acetylhydrolase 1b regulatory subunit 1): implicated via orthology, IEA based on Pafah1b1 (Mmu)
- ywhae (tyrosine 3-monooxygenase/tryptophan 5-monooxygenase activation protein epsilon): implicated via orthology, IEA based on Ywhae (Mmu)
